# protein homotrimerization

Organism: Gallus gallus
Source: Gene Ontology annotations
Aspect: biological process
Evidence codes: IDA direct assay; IEA electronic annotation

The formation of a protein homotrimer, a macromolecular structure consisting of three noncovalently associated identical subunits.

Genes annotated directly (3):
- HSF3 (heat shock factor protein 3): involved in, IDA PMID:21813737
- RHO (rhodopsin): involved in, IDA PMID:2605226
- OPN1LW (opsin 1 (cone pigments), long-wave-sensitive (color blindness, protan)): involved in, IDA PMID:2605226

Genes annotated directly: involved in, IEA (10):
- A0A8V0XPS2
- CDADC1 (cytidine and dCMP deaminase domain containing 1)
- MIF (macrophage migration inhibitory factor)
- MLKL (mixed lineage kinase domain like pseudokinase)
- P2RX7 (purinergic receptor P2X 7)
- PNPT1 (polyribonucleotide nucleotidyltransferase 1)
- PXDN (peroxidasin)
- SCARA5 (scavenger receptor class A member 5)
- SLC1A2 (solute carrier family 1 member 2)
- STEAP4 (STEAP4 metalloreductase)

Identifier: GO:0070207
Synonyms: protein homotrimer assembly; protein homotrimer biosynthesis; protein homotrimer biosynthetic process; protein homotrimer formation
Parent terms: is a protein homooligomerization; is a protein trimerization
